microRNA set: GO0030027 lamellipodium
Species: Rattus norvegicus
Database: miEAA, miRWalk GO mature

microRNAs (2):
rno-miR-128-3p, rno-miR-146a-5p
